tumor necrosis factor production
Mus musculus, miEAA, miRPathDB GO Biological process mature

microRNAs (6):
mmu-miR-148a-3p, mmu-miR-148b-3p, mmu-miR-152-3p, mmu-miR-1960, mmu-miR-378a-3p, mmu-miR-509-5p
